GO term: platelet activation
Species: Mus musculus
Database: Gene Ontology annotations
Description: A series of progressive, overlapping events triggered by exposure of the platelets to subendothelial tissue. These events include shape change, adhesiveness, aggregation, and release reactions. When carried through to completion, these events lead to the formation of a stable hemostatic plug.
Identifier: GO:0030168
Synonyms: blood coagulation, platelet activation
Parent terms: is a cell activation; part of blood coagulation
Child terms with annotated genes: platelet aggregation (37)
Aspect: biological process
Evidence codes: IBA biological aspect of ancestor; IDA direct assay; IEA electronic annotation; IEP expression pattern; IMP mutant phenotype; ISO sequence orthology; ISS sequence or structural similarity; NAS non-traceable author statement

Genes annotated directly (26):
- Axl (AXL receptor tyrosine kinase): acts upstream of or within, IMP PMID:15650770 | involved in, IBA; IEA
- C1galt1c1 (C1GALT1-specific chaperone 1): acts upstream of or within, IMP PMID:22988088
- Cd40lg (CD40 ligand): involved in, ISS; IEA; ISO
- Ctsg (cathepsin G): involved in, ISS; IEA; ISO
- Entpd1 (ectonucleoside triphosphate diphosphohydrolase 1): acts upstream of or within, IDA PMID:11929769
- Entpd2 (ectonucleoside triphosphate diphosphohydrolase 2): acts upstream of or within, IDA PMID:11929769
- Evl (Ena-vasodilator stimulated phosphoprotein): involved in, NAS PMID:10945997
- F2 (coagulation factor II): acts upstream of or within, IDA PMID:17380206 | involved in, IBA; IEA; ISO
- F2r (coagulation factor II thrombin receptor): involved in, ISS; IEA; ISO
- Fzd6 (frizzled class receptor 6): acts upstream of or within, IMP PMID:19901330
- Gla (galactosidase, alpha): involved in, ISO
- Gna13 (guanine nucleotide binding protein, alpha 13): acts upstream of or within, IMP PMID:14528298
- Hrg (histidine-rich glycoprotein): involved in, ISS; ISO
- Mertk (MER proto-oncogene tyrosine kinase): acts upstream of or within, IMP PMID:15650770 | involved in, IEA
- P2rx1 (purinergic receptor P2X, ligand-gated ion channel, 1): acts upstream of or within, IMP PMID:12913094
- P2ry12 (purinergic receptor P2Y, G-protein coupled 12): acts upstream of or within, IMP PMID:11413167
- Pdia6 (protein disulfide isomerase associated 6): involved in, ISS
- Pf4 (platelet factor 4): involved in, ISS
- Pik3cb (phosphatidylinositol-4,5-bisphosphate 3-kinase catalytic subunit beta): acts upstream of or within, IMP PMID:15834429
- Ppia (peptidylprolyl isomerase A): involved in, IMP PMID:24429998
- Srf (serum response factor): acts upstream of or within, IMP PMID:20525922
- Treml1 (triggering receptor expressed on myeloid cells-like 1): involved in, IEP PMID:15100151; IBA
- Tyro3 (TYRO3 protein tyrosine kinase 3): acts upstream of or within, IMP PMID:15650770 | involved in, IEA
- Ubash3b (ubiquitin associated and SH3 domain containing, B): acts upstream of or within, IMP PMID:27609517
- Vwf (Von Willebrand factor): acts upstream of or within, IMP PMID:10930441; IMP PMID:21037087 | involved in, ISS; ISO
- Wnt3a (WNT family member 3A): acts upstream of or within, IDA PMID:19901330

Genes annotated directly: involved in, IEA (7):
- Adra2a (adrenergic receptor, alpha 2a)
- Adra2b (adrenergic receptor, alpha 2b)
- Adra2c (adrenergic receptor, alpha 2c)
- Fga (fibrinogen alpha chain)
- Fgb (fibrinogen beta chain)
- Fgg (fibrinogen gamma chain)
- P2ry1 (purinergic receptor P2Y, G-protein coupled 1)

Genes annotated directly: involved in, IEA; ISO (6):
F2rl3 Itgb3 Bloc1s3 Itpr3 Rap2b Rasa3

Shown not to apply (1):
- Vwf : acts upstream of or within, IMP PMID:17380206

Further genes annotated to more specific terms (23):
Pdia4 Stxbp1 Mmrn1 Pdia2 Fermt3 Gnas Gp6 Slc7a11 Tspan9 Tubb1 Bloc1s4 Comp Cfh Ptpn6 Pdia3 Stxbp3 Slc6a4 Pip5k1c Pdgfra Tspan32 Plek Gata1 Pear1
